# tRNA (guanine) methyltransferase activity

Organism: Danio rerio
Source: Gene Ontology annotations
Aspect: molecular function
Evidence codes: IBA biological aspect of ancestor; IEA electronic annotation

Catalysis of the reaction: S-adenosyl-L-methionine + guanosine in tRNA = S-adenosyl-L-homocysteine + tRNA containing methylguanine.

Genes annotated directly (4):
- trmt1l (tRNA methyltransferase 1-like): enables, IEA; IBA
- trmt1 (tRNA methyltransferase 1): enables, IEA
- tarbp1 (TAR (HIV-1) RNA binding protein 1): enables, IEA; IBA
- trmt11 (tRNA methyltransferase 11): enables, IEA

Further genes annotated to more specific terms (6):
ftsj1, mettl1, trmt10a, trmt10b, trmt10c, trmt5

Identifier: GO:0016423
Synonyms: tRNA (guanosine) methyltransferase activity
Parent terms: is a tRNA methyltransferase activity; is a S-adenosylmethionine-dependent methyltransferase activity
Child terms with annotated genes: tRNA (guanine(46)-N7)-methyltransferase activity (1); tRNA (guanosine(9)-N1)-methyltransferase activity (3); tRNA (guanine(37)-N1)-methyltransferase activity (1); tRNA (guanosine(34)-2'-O-ribose)-methyltransferase activity (1); tRNA (guanine(18)-2'-O-ribose)-methyltransferase activity (1); tRNA (guanine(10)-N2)-methyltransferase activity (1); tRNA (guanine(26)-N2)-dimethyltransferase activity (1)
